Gene set: Mesothelial cells in Intestine
Species: Homo sapiens
Database: Enrichr library Descartes Cell Types and Tissue 2021
Set type: marker genes of a cell type
Resource: https://descartes.brotmanbaty.org/bbi/human-gene-expression-during-development/

Genes (126):
ACTRT3, ADAMTS20, ADAMTSL4-AS1, ADIRF, ALDH1A2, ANAPC2, AOX1, AOX3P, ARL13A, ARL4D, ASPNAT, BNC1, BRINP2, C1DP1, C1orf146, C3, C7orf25, CA9, CARNS1, CEMP1, CFH, CLEC18B, CNTN6, COL11A1, COL8A2,
CPA4, CRB2, CSDC2, DSC3, EGOT, EPCIP, EPS8L1, FAM110C, FGF11, FGF18, GFPT2, GRIN2A, GUCY2GP, HAS1, HMSD, ITGA3, KCTD8, KLHL26, KLK10, KLK11, KLK5, KRT5, LINC00487, LINC00702, LINC00842,
LINC02873, LRP2, LRRN4, MDH1B, MFAP5, MICOS10-NBL1, MORF4L2-AS1, MSLN, MTND6P21, MTX1, MUC16, MYRF, NECAB1, NEK5, NPHS1, NXPE2, OMD, PABPC5-AS1, PCDHGA3, PCOLCE2, PDZK1IP1, PHYHIP, PLA2G4F, PLAAT5, PLIN1,
PTGDS, PTGIS, PTPRD, PTPRQ, QRFPR, RAET1E, RBFOX1, RN7SL753P, RN7SL784P, RNU6-469P, RNU6-771P, RPL34P18, RPSAP54, RSPO1, SCEL, SCNN1A, SEMA3D, SFTPD, SILC1, SLC17A3, SLC9C2, SLPI, SMAD5-AS1, SMTNL2, SNORA80B,
SNORD118, SNOU13, SPHKAP, SPINK8, SULT1D1P, TGM1, TM4SF1-AS1, TMEM151A, TMEM191A, TMEM255A, TNFRSF8, TNNT1, TPTE2P4, TRAPPC3L, TRIM6, UBE2Q2P2, UGT3A2, UNC5B-AS1, USP32P3, WARS2-IT1, WNT10A, WNT2B, WNT7B, WT1, WT1-AS,
ZC3H12B
